Organism: Homo sapiens
Source: DisGeNET, all sources
Class: Finding

Score 0.1 to 0.3 (11):
BMP4, CDH1, DLG1, DLX4, IRF6, MSX1, NEK1, NECTIN1, TP63, ARHGAP29, WNT10A

Disease: Peg-shaped maxillary lateral incisors
UMLS: C4025060
